Organism: Homo sapiens
Source: GTRD 20.06 (part 4 of 11)
Method: at least one ChIP-seq meta-cluster of the factor in the promoter, -1000 to +100 bp from the transcription start site

Bound genes, continued:
ENSG00000224637 ENSG00000224647 ENSG00000224653 ENSG00000224656 ENSG00000224666 ENSG00000224669 ENSG00000224671 ENSG00000224677 ENSG00000224680 ENSG00000224713 ENSG00000224723 ENSG00000224727 ENSG00000224728 ENSG00000224730 ENSG00000224751 ENSG00000224758 ENSG00000224764 ENSG00000224769 ENSG00000224786 ENSG00000224806 ENSG00000224807 ENSG00000224816 ENSG00000224825 ENSG00000224829 ENSG00000224834
ENSG00000224856 ENSG00000224861 ENSG00000224864 ENSG00000224886 ENSG00000224887 ENSG00000224888 ENSG00000224896 ENSG00000224897 ENSG00000224916 ENSG00000224927 ENSG00000224963 ENSG00000224968 ENSG00000224987 ENSG00000224988 ENSG00000225008 ENSG00000225011 ENSG00000225014 ENSG00000225027 ENSG00000225028 ENSG00000225039 ENSG00000225046 ENSG00000225063 ENSG00000225098 ENSG00000225112 ENSG00000225117
ENSG00000225122 ENSG00000225138 ENSG00000225155 ENSG00000225169 ENSG00000225173 ENSG00000225193 ENSG00000225194 ENSG00000225205 ENSG00000225212 ENSG00000225216 ENSG00000225221 ENSG00000225226 ENSG00000225238 ENSG00000225240 ENSG00000225259 ENSG00000225264 ENSG00000225275 ENSG00000225282 ENSG00000225293 ENSG00000225302 ENSG00000225347 ENSG00000225358 ENSG00000225365 ENSG00000225370 ENSG00000225386
ENSG00000225387 ENSG00000225392 ENSG00000225398 ENSG00000225400 ENSG00000225401 ENSG00000225402 ENSG00000225407 ENSG00000225413 ENSG00000225422 ENSG00000225446 ENSG00000225463 ENSG00000225496 ENSG00000225505 ENSG00000225506 ENSG00000225511 ENSG00000225513 ENSG00000225530 ENSG00000225531 ENSG00000225574 ENSG00000225580 ENSG00000225585 ENSG00000225603 ENSG00000225632 ENSG00000225638 ENSG00000225642
ENSG00000225650 ENSG00000225673 ENSG00000225674 ENSG00000225675 ENSG00000225681 ENSG00000225690 ENSG00000225719 ENSG00000225720 ENSG00000225727 ENSG00000225728 ENSG00000225741 ENSG00000225742 ENSG00000225746 ENSG00000225770 ENSG00000225774 ENSG00000225779 ENSG00000225806 ENSG00000225807 ENSG00000225808 ENSG00000225813 ENSG00000225814 ENSG00000225839 ENSG00000225850 ENSG00000225864 ENSG00000225869
ENSG00000225870 ENSG00000225871 ENSG00000225880 ENSG00000225885 ENSG00000225905 ENSG00000225914 ENSG00000225920 ENSG00000225925 ENSG00000225931 ENSG00000225938 ENSG00000225969 ENSG00000225975 ENSG00000225978 ENSG00000225979 ENSG00000225981 ENSG00000225992 ENSG00000226005 ENSG00000226007 ENSG00000226028 ENSG00000226032 ENSG00000226036 ENSG00000226040 ENSG00000226041 ENSG00000226043 ENSG00000226048
ENSG00000226054 ENSG00000226056 ENSG00000226057 ENSG00000226067 ENSG00000226074 ENSG00000226085 ENSG00000226098 ENSG00000226121 ENSG00000226141 ENSG00000226142 ENSG00000226147 ENSG00000226191 ENSG00000226200 ENSG00000226212 ENSG00000226226 ENSG00000226239 ENSG00000226253 ENSG00000226261 ENSG00000226268 ENSG00000226314 ENSG00000226330 ENSG00000226340 ENSG00000226355 ENSG00000226356 ENSG00000226386
ENSG00000226390 ENSG00000226400 ENSG00000226415 ENSG00000226419 ENSG00000226420 ENSG00000226425 ENSG00000226427 ENSG00000226432 ENSG00000226435 ENSG00000226440 ENSG00000226445 ENSG00000226465 ENSG00000226472 ENSG00000226478 ENSG00000226507 ENSG00000226510 ENSG00000226520 ENSG00000226536 ENSG00000226549 ENSG00000226553 ENSG00000226557 ENSG00000226558 ENSG00000226564 ENSG00000226570 ENSG00000226608
ENSG00000226641 ENSG00000226644 ENSG00000226652 ENSG00000226659 ENSG00000226664 ENSG00000226666 ENSG00000226668 ENSG00000226670 ENSG00000226683 ENSG00000226693 ENSG00000226745 ENSG00000226747 ENSG00000226767 ENSG00000226773 ENSG00000226779 ENSG00000226781 ENSG00000226790 ENSG00000226803 ENSG00000226819 ENSG00000226822 ENSG00000226840 ENSG00000226853 ENSG00000226856 ENSG00000226859 ENSG00000226864
ENSG00000226886 ENSG00000226900 ENSG00000226912 ENSG00000226933 ENSG00000226942 ENSG00000226944 ENSG00000226954 ENSG00000226964 ENSG00000226967 ENSG00000226968 ENSG00000226976 ENSG00000226981 ENSG00000226986 ENSG00000226987 ENSG00000227001 ENSG00000227004 ENSG00000227018 ENSG00000227028 ENSG00000227036 ENSG00000227038 ENSG00000227072 ENSG00000227073 ENSG00000227080 ENSG00000227087 ENSG00000227110
ENSG00000227123 ENSG00000227133 ENSG00000227141 ENSG00000227160 ENSG00000227175 ENSG00000227195 ENSG00000227201 ENSG00000227203 ENSG00000227205 ENSG00000227212 ENSG00000227227 ENSG00000227236 ENSG00000227262 ENSG00000227288 ENSG00000227295 ENSG00000227313 ENSG00000227352 ENSG00000227370 ENSG00000227376 ENSG00000227397 ENSG00000227398 ENSG00000227413 ENSG00000227436 ENSG00000227438 ENSG00000227482
ENSG00000227487 ENSG00000227491 ENSG00000227492 ENSG00000227495 ENSG00000227497 ENSG00000227508 ENSG00000227532 ENSG00000227538 ENSG00000227540 ENSG00000227543 ENSG00000227585 ENSG00000227589 ENSG00000227604 ENSG00000227634 ENSG00000227644 ENSG00000227653 ENSG00000227660 ENSG00000227671 ENSG00000227685 ENSG00000227702 ENSG00000227706 ENSG00000227709 ENSG00000227710 ENSG00000227711 ENSG00000227725
ENSG00000227742 ENSG00000227745 ENSG00000227747 ENSG00000227755 ENSG00000227758 ENSG00000227765 ENSG00000227766 ENSG00000227773 ENSG00000227775 ENSG00000227776 ENSG00000227799 ENSG00000227803 ENSG00000227813 ENSG00000227817 ENSG00000227836 ENSG00000227838 ENSG00000227842 ENSG00000227845 ENSG00000227857 ENSG00000227910 ENSG00000227925 ENSG00000227934 ENSG00000227946 ENSG00000227953 ENSG00000227959
ENSG00000227988 ENSG00000228007 ENSG00000228015 ENSG00000228037 ENSG00000228043 ENSG00000228044 ENSG00000228055 ENSG00000228056 ENSG00000228065 ENSG00000228076 ENSG00000228089 ENSG00000228121 ENSG00000228124 ENSG00000228125 ENSG00000228132 ENSG00000228141 ENSG00000228144 ENSG00000228146 ENSG00000228161 ENSG00000228174 ENSG00000228175 ENSG00000228201 ENSG00000228218 ENSG00000228232 ENSG00000228238
ENSG00000228242 ENSG00000228252 ENSG00000228259 ENSG00000228261 ENSG00000228262 ENSG00000228265 ENSG00000228274 ENSG00000228275 ENSG00000228283 ENSG00000228285 ENSG00000228288 ENSG00000228292 ENSG00000228293 ENSG00000228305 ENSG00000228322 ENSG00000228323 ENSG00000228327 ENSG00000228340 ENSG00000228348 ENSG00000228350 ENSG00000228366 ENSG00000228372 ENSG00000228380 ENSG00000228393 ENSG00000228404
ENSG00000228407 ENSG00000228420 ENSG00000228430 ENSG00000228432 ENSG00000228445 ENSG00000228466 ENSG00000228477 ENSG00000228481 ENSG00000228485 ENSG00000228506 ENSG00000228512 ENSG00000228519 ENSG00000228525 ENSG00000228532 ENSG00000228572 ENSG00000228590 ENSG00000228601 ENSG00000228611 ENSG00000228612 ENSG00000228613 ENSG00000228616 ENSG00000228620 ENSG00000228624 ENSG00000228626 ENSG00000228663
ENSG00000228667 ENSG00000228685 ENSG00000228695 ENSG00000228702 ENSG00000228704 ENSG00000228709 ENSG00000228721 ENSG00000228737 ENSG00000228755 ENSG00000228782 ENSG00000228791 ENSG00000228801 ENSG00000228804 ENSG00000228807 ENSG00000228814 ENSG00000228816 ENSG00000228825 ENSG00000228829 ENSG00000228835 ENSG00000228839 ENSG00000228847 ENSG00000228848 ENSG00000228903 ENSG00000228917 ENSG00000228948
ENSG00000228953 ENSG00000228956 ENSG00000228958 ENSG00000228966 ENSG00000228976 ENSG00000228986 ENSG00000228998 ENSG00000229036 ENSG00000229046 ENSG00000229048 ENSG00000229060 ENSG00000229068 ENSG00000229081 ENSG00000229092 ENSG00000229097 ENSG00000229106 ENSG00000229107 ENSG00000229122 ENSG00000229140 ENSG00000229143 ENSG00000229155 ENSG00000229161 ENSG00000229162 ENSG00000229167 ENSG00000229173
ENSG00000229182 ENSG00000229186 ENSG00000229204 ENSG00000229207 ENSG00000229220 ENSG00000229228 ENSG00000229237 ENSG00000229241 ENSG00000229256 ENSG00000229259 ENSG00000229276 ENSG00000229291 ENSG00000229299 ENSG00000229331 ENSG00000229334 ENSG00000229338 ENSG00000229358 ENSG00000229360 ENSG00000229365 ENSG00000229367 ENSG00000229386 ENSG00000229388 ENSG00000229390 ENSG00000229401 ENSG00000229407
ENSG00000229413 ENSG00000229435 ENSG00000229436 ENSG00000229473 ENSG00000229485 ENSG00000229492 ENSG00000229497 ENSG00000229498 ENSG00000229511 ENSG00000229539 ENSG00000229546 ENSG00000229559 ENSG00000229582 ENSG00000229590 ENSG00000229593 ENSG00000229596 ENSG00000229647 ENSG00000229658 ENSG00000229666 ENSG00000229671 ENSG00000229672 ENSG00000229694 ENSG00000229703 ENSG00000229704 ENSG00000229715
ENSG00000229716 ENSG00000229723 ENSG00000229744 ENSG00000229749 ENSG00000229754 ENSG00000229758 ENSG00000229766 ENSG00000229782 ENSG00000229785 ENSG00000229786 ENSG00000229792 ENSG00000229836 ENSG00000229840 ENSG00000229862 ENSG00000229906 ENSG00000229917 ENSG00000229921 ENSG00000229927 ENSG00000229931 ENSG00000229947 ENSG00000229948 ENSG00000229970 ENSG00000229989 ENSG00000229999 ENSG00000230003
ENSG00000230005 ENSG00000230021 ENSG00000230022 ENSG00000230026 ENSG00000230039 ENSG00000230043 ENSG00000230053 ENSG00000230061 ENSG00000230067 ENSG00000230068 ENSG00000230079 ENSG00000230080 ENSG00000230084 ENSG00000230091 ENSG00000230092 ENSG00000230097 ENSG00000230098 ENSG00000230104 ENSG00000230124 ENSG00000230137 ENSG00000230138 ENSG00000230140 ENSG00000230142 ENSG00000230146 ENSG00000230154
ENSG00000230155 ENSG00000230157 ENSG00000230182 ENSG00000230183 ENSG00000230185 ENSG00000230201 ENSG00000230204 ENSG00000230216 ENSG00000230258 ENSG00000230273 ENSG00000230287 ENSG00000230289 ENSG00000230290 ENSG00000230294 ENSG00000230306 ENSG00000230310 ENSG00000230313 ENSG00000230322 ENSG00000230323 ENSG00000230337 ENSG00000230339 ENSG00000230385 ENSG00000230398 ENSG00000230400 ENSG00000230409
ENSG00000230415 ENSG00000230428 ENSG00000230438 ENSG00000230444 ENSG00000230457 ENSG00000230485 ENSG00000230500 ENSG00000230521 ENSG00000230526 ENSG00000230530 ENSG00000230535 ENSG00000230538 ENSG00000230555 ENSG00000230558 ENSG00000230570 ENSG00000230571 ENSG00000230593 ENSG00000230612 ENSG00000230614 ENSG00000230618 ENSG00000230630 ENSG00000230637 ENSG00000230641 ENSG00000230647 ENSG00000230658
ENSG00000230665 ENSG00000230681 ENSG00000230682 ENSG00000230690 ENSG00000230695 ENSG00000230729 ENSG00000230731 ENSG00000230756 ENSG00000230769 ENSG00000230796 ENSG00000230813 ENSG00000230823 ENSG00000230832 ENSG00000230834 ENSG00000230849 ENSG00000230865 ENSG00000230866 ENSG00000230899 ENSG00000230910 ENSG00000230914 ENSG00000230929 ENSG00000230946 ENSG00000230952 ENSG00000230955 ENSG00000230980
ENSG00000230992 ENSG00000230993 ENSG00000230994 ENSG00000230997 ENSG00000231027 ENSG00000231031 ENSG00000231034 ENSG00000231069 ENSG00000231079 ENSG00000231095 ENSG00000231102 ENSG00000231113 ENSG00000231120 ENSG00000231147 ENSG00000231154 ENSG00000231160 ENSG00000231162 ENSG00000231167 ENSG00000231170 ENSG00000231184 ENSG00000231187 ENSG00000231188 ENSG00000231243 ENSG00000231265 ENSG00000231280
ENSG00000231292 ENSG00000231294 ENSG00000231296 ENSG00000231304 ENSG00000231345 ENSG00000231346 ENSG00000231362 ENSG00000231392 ENSG00000231395 ENSG00000231398 ENSG00000231404 ENSG00000231417 ENSG00000231424 ENSG00000231441 ENSG00000231466 ENSG00000231467 ENSG00000231468 ENSG00000231470 ENSG00000231471 ENSG00000231480 ENSG00000231503 ENSG00000231513 ENSG00000231516 ENSG00000231525 ENSG00000231536
ENSG00000231544 ENSG00000231547 ENSG00000231550 ENSG00000231566 ENSG00000231569 ENSG00000231584 ENSG00000231585 ENSG00000231588 ENSG00000231622 ENSG00000231625 ENSG00000231643 ENSG00000231654 ENSG00000231655 ENSG00000231665 ENSG00000231668 ENSG00000231675 ENSG00000231686 ENSG00000231699 ENSG00000231700 ENSG00000231703 ENSG00000231707 ENSG00000231711 ENSG00000231715 ENSG00000231728 ENSG00000231744
ENSG00000231770 ENSG00000231793 ENSG00000231799 ENSG00000231802 ENSG00000231808 ENSG00000231827 ENSG00000231840 ENSG00000231856 ENSG00000231878 ENSG00000231881 ENSG00000231884 ENSG00000231906 ENSG00000231909 ENSG00000231916 ENSG00000231920 ENSG00000231923 ENSG00000231976 ENSG00000231978 ENSG00000231980 ENSG00000231991 ENSG00000232022 ENSG00000232044 ENSG00000232046 ENSG00000232063 ENSG00000232065
ENSG00000232097 ENSG00000232098 ENSG00000232104 ENSG00000232115 ENSG00000232121 ENSG00000232155 ENSG00000232161 ENSG00000232185 ENSG00000232187 ENSG00000232200 ENSG00000232202 ENSG00000232203 ENSG00000232208 ENSG00000232218 ENSG00000232220 ENSG00000232229 ENSG00000232230 ENSG00000232249 ENSG00000232259 ENSG00000232265 ENSG00000232273 ENSG00000232281 ENSG00000232298 ENSG00000232305 ENSG00000232320
ENSG00000232332 ENSG00000232334 ENSG00000232352 ENSG00000232354 ENSG00000232369 ENSG00000232370 ENSG00000232375 ENSG00000232380 ENSG00000232389 ENSG00000232407 ENSG00000232412 ENSG00000232422 ENSG00000232431 ENSG00000232445 ENSG00000232454 ENSG00000232460 ENSG00000232480 ENSG00000232486 ENSG00000232487 ENSG00000232503 ENSG00000232504 ENSG00000232518 ENSG00000232525 ENSG00000232546 ENSG00000232549
ENSG00000232553 ENSG00000232599 ENSG00000232603 ENSG00000232606 ENSG00000232608 ENSG00000232624 ENSG00000232633 ENSG00000232654 ENSG00000232698 ENSG00000232702 ENSG00000232722 ENSG00000232725 ENSG00000232727 ENSG00000232736 ENSG00000232742 ENSG00000232756 ENSG00000232768 ENSG00000232789 ENSG00000232793 ENSG00000232799 ENSG00000232807 ENSG00000232830 ENSG00000232857 ENSG00000232874 ENSG00000232875
ENSG00000232882 ENSG00000232896 ENSG00000232909 ENSG00000232912 ENSG00000232920 ENSG00000232925 ENSG00000232943 ENSG00000232947 ENSG00000232963 ENSG00000232970 ENSG00000232983 ENSG00000232999 ENSG00000233008 ENSG00000233010 ENSG00000233018 ENSG00000233028 ENSG00000233038 ENSG00000233058 ENSG00000233070 ENSG00000233073 ENSG00000233098 ENSG00000233099 ENSG00000233108 ENSG00000233109 ENSG00000233111
ENSG00000233117 ENSG00000233155 ENSG00000233170 ENSG00000233183 ENSG00000233197 ENSG00000233203 ENSG00000233225 ENSG00000233229 ENSG00000233236 ENSG00000233243 ENSG00000233246 ENSG00000233247 ENSG00000233255 ENSG00000233264 ENSG00000233268 ENSG00000233313 ENSG00000233318 ENSG00000233328 ENSG00000233347 ENSG00000233352 ENSG00000233381 ENSG00000233396 ENSG00000233410 ENSG00000233419 ENSG00000233437
ENSG00000233455 ENSG00000233456 ENSG00000233457 ENSG00000233483 ENSG00000233487 ENSG00000233509 ENSG00000233524 ENSG00000233528 ENSG00000233529 ENSG00000233531 ENSG00000233542 ENSG00000233543 ENSG00000233547 ENSG00000233551 ENSG00000233588 ENSG00000233609 ENSG00000233613 ENSG00000233626 ENSG00000233639 ENSG00000233644 ENSG00000233656 ENSG00000233661 ENSG00000233664 ENSG00000233672 ENSG00000233673
ENSG00000233674 ENSG00000233684 ENSG00000233691 ENSG00000233695 ENSG00000233708 ENSG00000233711 ENSG00000233720 ENSG00000233723 ENSG00000233730 ENSG00000233737 ENSG00000233766 ENSG00000233792 ENSG00000233797 ENSG00000233806 ENSG00000233820 ENSG00000233825 ENSG00000233827 ENSG00000233833 ENSG00000233836 ENSG00000233846 ENSG00000233850 ENSG00000233871 ENSG00000233872 ENSG00000233885 ENSG00000233902
ENSG00000233908 ENSG00000233915 ENSG00000233918 ENSG00000233928 ENSG00000233933 ENSG00000233937 ENSG00000233962 ENSG00000233966 ENSG00000233974 ENSG00000233975 ENSG00000233990 ENSG00000233998 ENSG00000234008 ENSG00000234016 ENSG00000234026 ENSG00000234042 ENSG00000234043 ENSG00000234062 ENSG00000234076 ENSG00000234091 ENSG00000234102 ENSG00000234104 ENSG00000234108 ENSG00000234142 ENSG00000234174
ENSG00000234177 ENSG00000234193 ENSG00000234232 ENSG00000234233 ENSG00000234261 ENSG00000234279 ENSG00000234282 ENSG00000234283 ENSG00000234297 ENSG00000234311 ENSG00000234322 ENSG00000234323 ENSG00000234332 ENSG00000234336 ENSG00000234350 ENSG00000234352 ENSG00000234355 ENSG00000234356 ENSG00000234383 ENSG00000234397 ENSG00000234402 ENSG00000234476 ENSG00000234494 ENSG00000234509 ENSG00000234515
ENSG00000234518 ENSG00000234534 ENSG00000234535 ENSG00000234558 ENSG00000234568 ENSG00000234569 ENSG00000234571 ENSG00000234575 ENSG00000234592 ENSG00000234607 ENSG00000234627 ENSG00000234629 ENSG00000234636 ENSG00000234647 ENSG00000234663 ENSG00000234678 ENSG00000234680 ENSG00000234683 ENSG00000234685 ENSG00000234688 ENSG00000234689 ENSG00000234690 ENSG00000234695 ENSG00000234699 ENSG00000234703
ENSG00000234709 ENSG00000234713 ENSG00000234758 ENSG00000234770 ENSG00000234771 ENSG00000234773 ENSG00000234775 ENSG00000234782 ENSG00000234784 ENSG00000234789 ENSG00000234816 ENSG00000234832 ENSG00000234922 ENSG00000234925 ENSG00000234927 ENSG00000234928 ENSG00000234946 ENSG00000234961 ENSG00000234962 ENSG00000235008 ENSG00000235010 ENSG00000235013 ENSG00000235020 ENSG00000235021 ENSG00000235035
ENSG00000235042 ENSG00000235043 ENSG00000235058 ENSG00000235062 ENSG00000235064 ENSG00000235072 ENSG00000235081 ENSG00000235084 ENSG00000235095 ENSG00000235101 ENSG00000235105 ENSG00000235108 ENSG00000235113 ENSG00000235115 ENSG00000235120 ENSG00000235121 ENSG00000235151 ENSG00000235159 ENSG00000235181 ENSG00000235189 ENSG00000235190 ENSG00000235214 ENSG00000235237 ENSG00000235240 ENSG00000235280
ENSG00000235286 ENSG00000235290 ENSG00000235297 ENSG00000235298 ENSG00000235316 ENSG00000235319 ENSG00000235323 ENSG00000235333 ENSG00000235349 ENSG00000235354 ENSG00000235361 ENSG00000235363 ENSG00000235369 ENSG00000235371 ENSG00000235408 ENSG00000235411 ENSG00000235415 ENSG00000235420 ENSG00000235421 ENSG00000235438 ENSG00000235449 ENSG00000235454 ENSG00000235483 ENSG00000235489 ENSG00000235501
ENSG00000235510 ENSG00000235513 ENSG00000235522 ENSG00000235534 ENSG00000235546 ENSG00000235554 ENSG00000235581 ENSG00000235586 ENSG00000235609 ENSG00000235616 ENSG00000235636 ENSG00000235645 ENSG00000235663 ENSG00000235665 ENSG00000235674 ENSG00000235681 ENSG00000235683 ENSG00000235720 ENSG00000235734 ENSG00000235746 ENSG00000235748 ENSG00000235785 ENSG00000235790 ENSG00000235816 ENSG00000235822
ENSG00000235857 ENSG00000235876 ENSG00000235888 ENSG00000235910 ENSG00000235924 ENSG00000235944 ENSG00000235945 ENSG00000235968 ENSG00000235988 ENSG00000235991 ENSG00000235994 ENSG00000235997 ENSG00000236008 ENSG00000236017 ENSG00000236018 ENSG00000236021 ENSG00000236080 ENSG00000236107 ENSG00000236115 ENSG00000236136 ENSG00000236153 ENSG00000236156 ENSG00000236165 ENSG00000236182 ENSG00000236200
ENSG00000236208 ENSG00000236244 ENSG00000236246 ENSG00000236255 ENSG00000236258 ENSG00000236269 ENSG00000236278 ENSG00000236281 ENSG00000236312 ENSG00000236318 ENSG00000236327 ENSG00000236333 ENSG00000236343 ENSG00000236349 ENSG00000236352 ENSG00000236355 ENSG00000236394 ENSG00000236437 ENSG00000236440 ENSG00000236442 ENSG00000236480 ENSG00000236491 ENSG00000236505 ENSG00000236514 ENSG00000236519
ENSG00000236527 ENSG00000236580 ENSG00000236583 ENSG00000236591 ENSG00000236596 ENSG00000236617 ENSG00000236636 ENSG00000236638 ENSG00000236643 ENSG00000236658 ENSG00000236677 ENSG00000236698 ENSG00000236703 ENSG00000236710 ENSG00000236762 ENSG00000236773 ENSG00000236779 ENSG00000236790 ENSG00000236807 ENSG00000236816 ENSG00000236818 ENSG00000236834 ENSG00000236848 ENSG00000236850 ENSG00000236857
ENSG00000236862 ENSG00000236867 ENSG00000236869 ENSG00000236894 ENSG00000236900 ENSG00000236908 ENSG00000236930 ENSG00000236939 ENSG00000236940 ENSG00000236942 ENSG00000236957 ENSG00000237004 ENSG00000237008 ENSG00000237017 ENSG00000237021 ENSG00000237025 ENSG00000237026 ENSG00000237039 ENSG00000237042 ENSG00000237053 ENSG00000237054 ENSG00000237073 ENSG00000237074 ENSG00000237082 ENSG00000237118
ENSG00000237121 ENSG00000237126 ENSG00000237130 ENSG00000237137 ENSG00000237138 ENSG00000237169 ENSG00000237170 ENSG00000237194 ENSG00000237206 ENSG00000237234 ENSG00000237236 ENSG00000237249 ENSG00000237263 ENSG00000237264 ENSG00000237276 ENSG00000237294 ENSG00000237298 ENSG00000237301 ENSG00000237323 ENSG00000237329 ENSG00000237351 ENSG00000237352 ENSG00000237363 ENSG00000237379 ENSG00000237380
ENSG00000237398 ENSG00000237417 ENSG00000237423 ENSG00000237426 ENSG00000237428 ENSG00000237436 ENSG00000237438 ENSG00000237444 ENSG00000237451 ENSG00000237460 ENSG00000237493 ENSG00000237499 ENSG00000237517 ENSG00000237525 ENSG00000237529 ENSG00000237530 ENSG00000237539 ENSG00000237580 ENSG00000237584 ENSG00000237586 ENSG00000237590 ENSG00000237601 ENSG00000237623 ENSG00000237637 ENSG00000237653
ENSG00000237661 ENSG00000237662 ENSG00000237663 ENSG00000237668 ENSG00000237669 ENSG00000237682 ENSG00000237685 ENSG00000237691 ENSG00000237704 ENSG00000237716 ENSG00000237753 ENSG00000237782 ENSG00000237784 ENSG00000237786 ENSG00000237797 ENSG00000237810 ENSG00000237833 ENSG00000237854 ENSG00000237861 ENSG00000237863 ENSG00000237876 ENSG00000237879 ENSG00000237897 ENSG00000237920 ENSG00000237931
ENSG00000237940 ENSG00000237945 ENSG00000237947 ENSG00000237955 ENSG00000237978 ENSG00000237979 ENSG00000237980 ENSG00000238008 ENSG00000238018 ENSG00000238021 ENSG00000238029 ENSG00000238041 ENSG00000238045 ENSG00000238049 ENSG00000238058 ENSG00000238061 ENSG00000238063 ENSG00000238085 ENSG00000238094 ENSG00000238123 ENSG00000238132 ENSG00000238139 ENSG00000238141 ENSG00000238164 ENSG00000238165
ENSG00000238166 ENSG00000238168 ENSG00000238188 ENSG00000238190 ENSG00000238224 ENSG00000238225 ENSG00000238249 ENSG00000238251 ENSG00000238275 ENSG00000238279 ENSG00000238286 ENSG00000238287 ENSG00000238290 ENSG00000238344 ENSG00000238755 ENSG00000239254 ENSG00000239256 ENSG00000239265 ENSG00000239280 ENSG00000239293 ENSG00000239332 ENSG00000239392 ENSG00000239395 ENSG00000239408 ENSG00000239432
ENSG00000239443 ENSG00000239445 ENSG00000239455 ENSG00000239486 ENSG00000239500 ENSG00000239523 ENSG00000239528 ENSG00000239539 ENSG00000239552 ENSG00000239556 ENSG00000239559 ENSG00000239569 ENSG00000239600 ENSG00000239602 ENSG00000239614 ENSG00000239626 ENSG00000239641 ENSG00000239719 ENSG00000239793 ENSG00000239809 ENSG00000239828 ENSG00000239831 ENSG00000239881 ENSG00000239911 ENSG00000239917
ENSG00000239941 ENSG00000239944 ENSG00000239969 ENSG00000239985 ENSG00000240002 ENSG00000240006 ENSG00000240050 ENSG00000240063 ENSG00000240131 ENSG00000240132 ENSG00000240163 ENSG00000240216 ENSG00000240338 ENSG00000240416 ENSG00000240429 ENSG00000240435 ENSG00000240477 ENSG00000240490 ENSG00000240524 ENSG00000240535 ENSG00000240652 ENSG00000240666 ENSG00000240695 ENSG00000240761 ENSG00000240774
ENSG00000240790 ENSG00000240869 ENSG00000240875 ENSG00000240970 ENSG00000241043 ENSG00000241057 ENSG00000241067 ENSG00000241095 ENSG00000241146 ENSG00000241162 ENSG00000241257 ENSG00000241318 ENSG00000241353 ENSG00000241411 ENSG00000241416 ENSG00000241438 ENSG00000241456 ENSG00000241532 ENSG00000241539 ENSG00000241547 ENSG00000241572 ENSG00000241573 ENSG00000241607 ENSG00000241622 ENSG00000241627
ENSG00000241640 ENSG00000241641 ENSG00000241661 ENSG00000241695 ENSG00000241721 ENSG00000241810 ENSG00000241889 ENSG00000241907 ENSG00000241946 ENSG00000241975 ENSG00000241984 ENSG00000241990 ENSG00000242001 ENSG00000242062 ENSG00000242073 ENSG00000242094 ENSG00000242097 ENSG00000242136 ENSG00000242147 ENSG00000242150 ENSG00000242162 ENSG00000242242 ENSG00000242244 ENSG00000242267 ENSG00000242308
ENSG00000242337 ENSG00000242358 ENSG00000242390 ENSG00000242411 ENSG00000242440 ENSG00000242444 ENSG00000242507 ENSG00000242520 ENSG00000242531 ENSG00000242561 ENSG00000242598 ENSG00000242602 ENSG00000242613 ENSG00000242675 ENSG00000242686 ENSG00000242687 ENSG00000242735 ENSG00000242736 ENSG00000242737 ENSG00000242759 ENSG00000242797 ENSG00000242849 ENSG00000242908 ENSG00000242915 ENSG00000242953
ENSG00000242960 ENSG00000242992 ENSG00000243022 ENSG00000243023 ENSG00000243024 ENSG00000243027 ENSG00000243038 ENSG00000243044 ENSG00000243085 ENSG00000243193 ENSG00000243280 ENSG00000243300 ENSG00000243304 ENSG00000243307 ENSG00000243347 ENSG00000243352 ENSG00000243403 ENSG00000243404 ENSG00000243423 ENSG00000243479 ENSG00000243485 ENSG00000243491 ENSG00000243494 ENSG00000243495 ENSG00000243501
ENSG00000243609 ENSG00000243679 ENSG00000243686 ENSG00000243696 ENSG00000243766 ENSG00000243781 ENSG00000243810 ENSG00000243915 ENSG00000243974 ENSG00000243993 ENSG00000244036 ENSG00000244039 ENSG00000244061 ENSG00000244065 ENSG00000244086 ENSG00000244144 ENSG00000244153 ENSG00000244171 ENSG00000244183 ENSG00000244239 ENSG00000244255 ENSG00000244265 ENSG00000244273 ENSG00000244286 ENSG00000244292
ENSG00000244300 ENSG00000244301 ENSG00000244331 ENSG00000244381 ENSG00000244479 ENSG00000244490 ENSG00000244513 ENSG00000244556 ENSG00000244560 ENSG00000244561 ENSG00000244573 ENSG00000244619 ENSG00000244627 ENSG00000244649 ENSG00000244676 ENSG00000244879 ENSG00000244932 ENSG00000245059 ENSG00000245112 ENSG00000245156 ENSG00000245261 ENSG00000245281 ENSG00000245322 ENSG00000245330 ENSG00000245385
ENSG00000245468 ENSG00000245526 ENSG00000245552 ENSG00000245662 ENSG00000245694 ENSG00000245750 ENSG00000245768 ENSG00000245904 ENSG00000245910 ENSG00000245958 ENSG00000245970 ENSG00000246095 ENSG00000246100 ENSG00000246115 ENSG00000246250 ENSG00000246263 ENSG00000246283 ENSG00000246323 ENSG00000246334 ENSG00000246448 ENSG00000246451 ENSG00000246560 ENSG00000246596 ENSG00000246627 ENSG00000246877
ENSG00000246889 ENSG00000246898 ENSG00000246982 ENSG00000247049 ENSG00000247199 ENSG00000247317 ENSG00000247324 ENSG00000247373 ENSG00000247381 ENSG00000247570 ENSG00000247699 ENSG00000247735 ENSG00000247844 ENSG00000247853 ENSG00000247993 ENSG00000248015 ENSG00000248050 ENSG00000248092 ENSG00000248101 ENSG00000248105 ENSG00000248118 ENSG00000248121 ENSG00000248127 ENSG00000248138 ENSG00000248161
ENSG00000248200 ENSG00000248215 ENSG00000248216 ENSG00000248235 ENSG00000248245 ENSG00000248275 ENSG00000248278 ENSG00000248290 ENSG00000248334 ENSG00000248336 ENSG00000248337 ENSG00000248340 ENSG00000248347 ENSG00000248374 ENSG00000248375 ENSG00000248406 ENSG00000248409 ENSG00000248423 ENSG00000248444 ENSG00000248491 ENSG00000248493 ENSG00000248503 ENSG00000248515 ENSG00000248521 ENSG00000248538

Factor: KMT2A (lysine methyltransferase 2A)
